GO term: positive regulation of antifungal innate immune response
Species: Canis lupus familiaris
Database: Gene Ontology annotations
Description: Any process that activates or increases the frequency, rate or extent of an antifungal innate immune response.
Identifier: GO:1905036
Synonyms: up regulation of antifungal innate immune response; up-regulation of antifungal innate immune response; upregulation of antifungal innate immune response
Parent terms: is a positive regulation of innate immune response; is a regulation of antifungal innate immune response
Regulates: positively regulates antifungal innate immune response
Aspect: biological process
Evidence codes: IEA electronic annotation

Genes annotated directly (2):
- SPI1 (Spi-1 proto-oncogene): involved in, IEA
- TRIM62 (tripartite motif containing 62): involved in, IEA
